Signature: Prostate_Bigler03_11genes
Species: Homo sapiens
Database: GeneSigDB
Description: Table 1. Genes on HG-U95AV2 Affymetrix oligonucleotide arrays  which had a significantly altered expression in PC-CARE *Fold induction compared with EtOH control.
Tissue: Prostate
Study organism: Human
Platform: affy_HG-U95Av2
Source paper: PMID 12606954, table1b1

Genes (11):
IQGAP2, UGT2B15, TMPRSS2, TXNRD1, GCLM, TRIM16L, FKBP5, UGDH, UGT2B11, KLK2, KLK3
